# mmu-miR-203-3p

Organism: Mus musculus
Source: Enrichr library miRTarBase 2017
Set type: experimentally supported targets of a microRNA
Resource: http://mirtarbase.mbc.nctu.edu.tw/

Genes (33):
Uri1, ZNF567, Zfp148, Mapk8, Srek1, Cpox, Gtpbp3, Itga4, Bnc2, Ptchd4, Alkbh5, Zfp281, Srsf12, Rbm44, Myd88, TP63, Pcdhb12, Stxbp4, Prkcb, Cyld, H2bc11, Cp, Cav1, Ccdc110, Thsd7b,
Fgf16, Commd10, Ung, Frmd3, Tlr4, Zmiz1, Katnal1, Rs1
